Organism: Homo sapiens
Source: Enrichr library Rare Diseases AutoRIF ARCHS4 Predictions
Set type: genes associated with a disease
Resource: https://amp.pharm.mssm.edu/geneshot/

Genes (200):
PTBP1, AKT1, SCAMP2, STK40, PLEKHO2, ATP6V0C, MGAT1, OVOL2, CAPN1, NUCB1, TRAPPC14, TBC1D9B, CHMP4B, EEF2, XAB2, EIF4H, MAFG, AGR2, GRK6, PACSIN2, GATAD2A, RAB20, TMEM127, TWF2, STXBP2,
RNPEP, TMED9, GNA15, APH1A, GNB2, HPS1, SF1, CIC, IKBKG, RUSF1, RBCK1, HIRA, KEAP1, ADISSP, GAK, SLC16A5, KCNK5, G6PD, TMEM250, TGFB1, TYK2, NELFB, CSK, NR1H2, ABCC1,
GNA12, RPS6KA4, BAX, PSAP, RAB5C, LAPTM5, CD63, REXO1, CNOT3, TUFM, TFF2, GPR108, AP5Z1, SREBF2, MADD, ANXA11, KLF16, BSG, MYO9B, PRKCD, TNFRSF1A, MKNK2, ABHD12, HNRNPUL1, NOP53,
NRROS, TRIM28, WDR81, ERGIC1, PBX2, EML3, CHERP, ST3GAL4, PRR12, PPP6R1, CLDN18, USF2, ATP6AP1, FBRS, DGKZ, GRB2, PRCC, SHKBP1, STRN4, ISY1-RAB43, VPS37C, CNPY3, CRTAP, SDF4, PRMT2IP,
AKT1S1, CCND3, SLC38A10, GAA, ANAPC2, WBP2, RAB35, PPP1R12C, CLDN23, RPL28, GTPBP6, CORO1B, ZYX, ARPC1B, GANAB, KCNAB2, ATP2A3, NAPA, P4HB, SIRPA, MAN2B1, CIZ1, PLEKHM2, RAPGEF1, FERMT3,
TALDO1, ELF4, U2AF2, FLOT2, TPP1, PIM3, ARF5, AP2M1, GRINA, NAGLU, SZRD1, LMAN2, CAPZB, SCAF1, TAGLN2, ELK1, MBOAT7, CENPB, ARF3, CTSA, CTDSP1, AP1B1, CLCN7, ARF1, BCAP31,
GNAI2, CAPNS1, STAT5A, CLPTM1, DNM2, OAZ1, DPP7, WDR1, ARHGEF2, TFE3, CCAR2, SEPTIN9, PRRC2A, UBAP1, ZNF865, CPSF7, TKT, TOLLIP, GRN, SF3A2, RALY, TAOK2, TMEM164, FPGS, PPP1R9B,
RHOG, UPF1, DCAF15, GRK2, IRAK1, TATDN2, RAB1B, PLXND1, CTDNEP1, PFKL, RP4-800G7.3, VASP, MYO1G, PRKCSH, STAT5B, RAVER1, LAMP1, SART1, RHOA, EFHD2, ATXN7L3, OGFR, ERF, GPX1, ATXN2L

Set: Y chromosome pericentric inversion
